Gene set: SNU410 PANCREAS
Species: Homo sapiens
Database: Enrichr library Cancer Cell Line Encyclopedia
Set type: genes highly expressed in a cancer cell line relative to other lines
Resource: https://portals.broadinstitute.org/ccle/home

Genes (31):
- ADAM8 (ADAM metallopeptidase domain 8)
- ASIP (agouti signaling protein)
- CALHM3 (calcium homeostasis modulator 3)
- CAPSL (calcyphosine like)
- COX19 (cytochrome c oxidase assembly factor COX19)
- CX3CL1 (C-X3-C motif chemokine ligand 1)
- DGCR5 (DiGeorge syndrome critical region gene 5)
- ESYT2 (extended synaptotagmin 2)
- F10 (coagulation factor X)
- FABP4 (fatty acid binding protein 4)
- FBXL9P (F-box and leucine rich repeat protein 9, pseudogene)
- GCC1 (GRIP and coiled-coil domain containing 1)
- IFIT2 (interferon induced protein with tetratricopeptide repeats 2)
- LINC02905 (long independently transcribed non-coding RNA 2905)
- LOC100289187
- LOC100505964
- LOC100507575
- LOC286083 (uncharacterized LOC286083)
- LRRC3 (leucine rich repeat containing 3)
- NUDCD3 (NudC domain containing 3)
- OASL (2'-5'-oligoadenylate synthetase like)
- OSBPL3 (oxysterol binding protein like 3)
- PLXNA2 (plexin A2)
- PTGDS (prostaglandin D2 synthase)
- RIGI (RNA sensor RIG-I)
- RSAD2 (radical S-adenosyl methionine domain containing 2)
- SPAG9 (sperm associated antigen 9)
- TYSND1 (trypsin like peroxisomal matrix peptidase 1)
- ZC3HAV1 (zinc finger CCCH-type containing, antiviral 1)
- ZNF90 (zinc finger protein 90)
- ZNFX1 (zinc finger NFX1-type containing 1)
